Dyggve-Melchior-Clausen disease
Homo sapiens, Orphanet rare diseases and associated genes

A rare, genetic primary bone dysplasia of the spondylo-epi-metaphyseal dysplasia (SEMD) group characterized by progressive short-trunked dwarfism, protruding sternum, microcephaly, intellectual disability and pathognomonic radiological findings (generalized platyspondyly with double-humped end plates, irregularly ossified femoral heads, a hypoplastic odontoid, and a lace-like appearance of iliac crests)

Identifier: ORPHA:239
Parent terms: is a Spondyloepiphyseal dysplasia and spondyloepimetaphyseal dysplasia; is a Multiple congenital anomalies/dysmorphic syndrome-intellectual disability; is a Genetic multiple congenital anomalies/dysmorphic syndrome-intellectual disability

Associated genes (1):
- DYM (dymeclin): disease-causing germline mutation(s) (loss of function), PMID:21280149 PMID:12554689 PMID:18996921
